growth factor receptor binding
Sus scrofa, Gene Ontology annotations

Binding to a growth factor receptor.

Identifier: GO:0070851
Parent terms: is a signaling receptor binding
Child terms with annotated genes: fibroblast growth factor receptor binding (23); granulocyte macrophage colony-stimulating factor receptor binding (1); granulocyte colony-stimulating factor receptor binding (1); interleukin-2 receptor binding (4); interleukin-3 receptor binding (1); interleukin-4 receptor binding (1); interleukin-5 receptor binding (1); interleukin-6 receptor binding (5); interleukin-7 receptor binding (1); interleukin-9 receptor binding (1); interleukin-11 receptor binding (1); interleukin-12 receptor binding (4); interleukin-1 receptor binding (11); epidermal growth factor receptor binding (20); platelet-derived growth factor receptor binding (9); hepatocyte growth factor receptor binding (1); vascular endothelial growth factor receptor binding (11); glial cell-derived neurotrophic factor receptor binding (4)
Aspect: molecular function
Evidence codes: IEA electronic annotation

Genes annotated directly (3):
- NCSTN (nicastrin): enables, IEA
- PSEN1 (presenilin 1): enables, IEA
- FYN (FYN proto-oncogene, Src family tyrosine kinase): enables, IEA

Further genes annotated to more specific terms (98):
MYD88, PLSCR1, GRAP, IL1A, FLRT2, FGF4, IL4, KLB, PGF, TRIP6, FGF1, IL9, SACK1B, IL5, EGF, PDCL3, FGF9, HBEGF, ITGB3, IL7, SLA2, CCDC88A, IL6, SNX1, EREG,
PDGFRA, TGFA, ARF4, FGF3, PSPN, FGF17, VEGFB, PDGFC, IRAK4, FLRT1, IL6ST, PDGFD, FGF7, LINGO1, IL1RN, ERAP1, ERN1, FGF16, GREM1, PDGFB, FLRT3, FGF10, CSF2, GATA3, PTPRJ,
IL12A, KL, CNOT9, FGF23, ADAM17, PDGFRB, VEGFC, IL1B, GDNF, FGF22, FGF19, ARTN, FGF5, IL11, IL2, TIMM50, CADM4, A0A286ZJU7, CNTF, FGF6, LOC110258578, FGF18, DAB2IP, CBLC, IL12B,
SNX4, TLR5, EFEMP1, IL1R1, GLMN, FGF2, ERBB4, NRTN, FGF20, LOC110258579, JAK2, FRS3, IL23R, EPGN, VAV2, VEGFA, TLR9, VEGFD, LOC110255300, IL21, FER, CSF3, RNF41
